Gene set: multiple sclerosis
Species: Homo sapiens
Database: Enrichr library OMIM Expanded
Set type: genes associated with a disease
Resource: http://www.omim.org/downloads

Genes (86):
- ADCY1 (adenylate cyclase 1)
- ADCY2 (adenylate cyclase 2)
- ADCY5 (adenylate cyclase 5)
- ADORA2A (adenosine A2a receptor)
- ADRB2 (adrenoceptor beta 2)
- AHR (aryl hydrocarbon receptor)
- AIP (AHR interacting HSP90 co-chaperone)
- AKAP13 (A-kinase anchoring protein 13)
- APC (APC regulator of Wnt signaling pathway)
- ARHGEF4 (Rho guanine nucleotide exchange factor 4)
- ARNT (aryl hydrocarbon receptor nuclear translocator)
- AXIN2 (axin 2)
- BUB1 (BUB1 mitotic checkpoint serine/threonine kinase)
- CAV1 (caveolin 1)
- CAV3 (caveolin 3)
- CCND1 (cyclin D1)
- CDK1 (cyclin dependent kinase 1)
- CDX2 (caudal type homeobox 2)
- CEBPA (CCAAT enhancer binding protein alpha)
- CGA (glycoprotein hormones, alpha polypeptide)
- CIITA (class II major histocompatibility complex transactivator)
- CREB1 (cAMP responsive element binding protein 1)
- CREBBP (CREB binding lysine acetyltransferase)
- CRHR1 (corticotropin releasing hormone receptor 1)
- CSNK2A1 (casein kinase 2 alpha 1)
- CSNK2A2 (casein kinase 2 alpha 2)
- CTBP1 (C-terminal binding protein 1)
- CTNNB1 (catenin beta 1)
- CXCR2 (C-X-C motif chemokine receptor 2)
- DRD1 (dopamine receptor D1)
- DRD2 (dopamine receptor D2)
- EGFR (epidermal growth factor receptor)
- EP300 (EP300 lysine acetyltransferase)
- FOS (Fos proto-oncogene, AP-1 transcription factor subunit)
- FUS (FUS DNA/RNA binding protein)
- GIPC1 (GIPC PDZ domain containing family member 1)
- GNAI2 (G protein subunit alpha i2)
- GNAQ (G protein subunit alpha q)
- GNAS (GNAS complex locus)
- GTF2B (general transcription factor IIB)
- HDAC2 (histone deacetylase 2)
- HLA-DQB1 (major histocompatibility complex, class II, DQ beta 1)
- HLA-DRB1 (major histocompatibility complex, class II, DR beta 1)
- HMGA2 (high mobility group AT-hook 2)
- HNF1A (HNF1 homeobox A)
- HNF1B (HNF1 homeobox B)
- HNF4A (hepatocyte nuclear factor 4 alpha)
- HSP90AA1 (heat shock protein 90 alpha family class A member 1)
- IGF1R (insulin like growth factor 1 receptor)
- IL7R (interleukin 7 receptor)
- IQGAP1 (IQ motif containing GTPase activating protein 1)
- JAK1 (Janus kinase 1)
- JAK2 (Janus kinase 2)
- KPNA2 (karyopherin subunit alpha 2)
- LHB (luteinizing hormone subunit beta)
- LHCGR (luteinizing hormone/choriogonadotropin receptor)
- MEN1 (menin 1)
- MS2 (Multiple sclerosis, susceptibility to, 2)
- MS3 (Multiple sclerosis, susceptibility to, 3)
- MS4 (Multiple sclerosis, susceptiblity to, 4)
- NCOR2 (nuclear receptor corepressor 2)
- NFKB1 (nuclear factor kappa B subunit 1)
- NHERF1 (NHERF family PDZ scaffold protein 1)
- NR2F1 (nuclear receptor subfamily 2 group F member 1)
- OPRD1 (opioid receptor delta 1)
- PIK3R1 (phosphoinositide-3-kinase regulatory subunit 1)
- PLAG1 (PLAG1 zinc finger)
- POU2F1 (POU class 2 homeobox 1)
- PPARA (peroxisome proliferator activated receptor alpha)
- PPP2CA (protein phosphatase 2 catalytic subunit alpha)
- PRKACA (protein kinase cAMP-activated catalytic subunit alpha)
- PTGIR (prostaglandin I2 receptor)
- PTK2 (protein tyrosine kinase 2)
- PTPN13 (protein tyrosine phosphatase non-receptor type 13)
- PTPRC (protein tyrosine phosphatase receptor type C)
- PTPRK (protein tyrosine phosphatase receptor type K)
- PTPRU (protein tyrosine phosphatase receptor type U)
- RELA (RELA proto-oncogene, NF-kB subunit)
- RGS18 (regulator of G protein signaling 18)
- SMAD1 (SMAD family member 1)
- STAT3 (signal transducer and activator of transcription 3)
- TFAP2A (transcription factor AP-2 alpha)
- THRA (thyroid hormone receptor alpha)
- TSHB (thyroid stimulating hormone subunit beta)
- TSHR (thyroid stimulating hormone receptor)
- VIPR1 (vasoactive intestinal peptide receptor 1)
